GO term: cuticle development
Species: Caenorhabditis elegans
Database: Gene Ontology annotations
Description: The chemical reactions and pathways resulting in the formation of a cuticle, the outer layer of some animals and plants, which acts to prevent water loss.
Identifier: GO:0042335
Synonyms: cuticle anabolism; cuticle biosynthesis; cuticle biosynthetic process; cuticle formation; cuticle synthesis
Parent terms: is a anatomical structure development; part of multicellular organism development
Child terms with annotated genes: cuticle pattern formation (1); collagen and cuticulin-based cuticle development (50)
Aspect: biological process
Evidence codes: IEA electronic annotation; IGI genetic interaction; IMP mutant phenotype

Genes annotated directly (8):
- duox-2 (NAD(P)H oxidase (H2O2-forming)): involved in, IEA
- rab-6.1 (Ras-related protein rab-6.1): involved in, IMP PMID:33826611
- gale-1 (UDP-glucose 4-epimerase): involved in, IGI with glf-1 PMID:19751718; IMP PMID:19751718
- lin-29 (C2H2-type domain-containing protein;Zinc finger transcription factor lin-29): involved in, IMP PMID:29604168
- rab-6.2 (Ras-related protein rab-6.2): involved in, IMP PMID:33826611
- nsun-1 (26S rRNA (cytosine-C(5))-methyltransferase nsun-1): involved in, IMP PMID:33289480
- bli-3 (Dual oxidase 1): involved in, IEA
- tbc-11 (Rab GTPase-activating protein tbc-11): involved in, IMP PMID:33826611

Further genes annotated to more specific terms (49):
ani-1 bar-1 bli-1 bli-2 bli-4 bli-5 bli-6 col-14 col-19 col-34 col-38 col-40 col-49 col-71 dao-4 doxa-1 dpy-10 dpy-11 dpy-13 dpy-17 dpy-18 dpy-2 dpy-3 dpy-31 dpy-4
dpy-5 dpy-7 dpy-8 fat-2 fat-3 let-653 mlt-10 mlt-11 mlt-7 nas-37 pah-1 pdi-3 pxf-1 rap-1 rap-2 rbd-1 rol-6 sqt-1 sqt-2 sqt-3 tpst-1 trpp-3 tsp-15 vha-5
